PMC6300493 F7
Homo sapiens, Enrichr library PFOCR Pathways 2023

Study: PMC6300493
Set type: genes read from a pathway figure of a published paper
Resource: https://pfocr.wikipathways.org/

Genes (9):
- CXCR4 (C-X-C motif chemokine receptor 4)
- EGF (epidermal growth factor)
- EGFR (epidermal growth factor receptor)
- ITCH (itchy E3 ubiquitin protein ligase)
- SMURF1 (SMAD specific E3 ubiquitin protein ligase 1)
- SMURF2 (SMAD specific E3 ubiquitin protein ligase 2)
- TAFAZZIN (tafazzin, phospholipid-lysophospholipid transacylase)
- USP9X (ubiquitin specific peptidase 9 X-linked)
- WWP1 (WW domain containing E3 ubiquitin protein ligase 1)
